microRNA set: 22955976
Species: Homo sapiens
Database: miEAA, miRBase Pubmed precursor

microRNAs (190):
hsa-mir-1233-2, hsa-mir-5088, hsa-mir-6511b-2, hsa-mir-6726, hsa-mir-6727, hsa-mir-6728, hsa-mir-6729, hsa-mir-6730, hsa-mir-6731, hsa-mir-6732, hsa-mir-6733, hsa-mir-6734, hsa-mir-6735, hsa-mir-6736, hsa-mir-6737, hsa-mir-6738, hsa-mir-6739, hsa-mir-6740, hsa-mir-6741, hsa-mir-6742, hsa-mir-6743, hsa-mir-6744, hsa-mir-6745, hsa-mir-6746, hsa-mir-6747,
hsa-mir-6748, hsa-mir-6749, hsa-mir-6750, hsa-mir-6751, hsa-mir-6752, hsa-mir-6753, hsa-mir-6754, hsa-mir-6755, hsa-mir-6756, hsa-mir-6757, hsa-mir-6758, hsa-mir-6759, hsa-mir-6760, hsa-mir-6761, hsa-mir-6762, hsa-mir-6763, hsa-mir-6764, hsa-mir-6765, hsa-mir-6766, hsa-mir-6767, hsa-mir-6768, hsa-mir-6769a, hsa-mir-6769b, hsa-mir-6770-1, hsa-mir-6770-2,
hsa-mir-6770-3, hsa-mir-6771, hsa-mir-6772, hsa-mir-6773, hsa-mir-6774, hsa-mir-6775, hsa-mir-6776, hsa-mir-6777, hsa-mir-6778, hsa-mir-6779, hsa-mir-6780a, hsa-mir-6780b, hsa-mir-6781, hsa-mir-6782, hsa-mir-6783, hsa-mir-6784, hsa-mir-6785, hsa-mir-6786, hsa-mir-6787, hsa-mir-6788, hsa-mir-6789, hsa-mir-6790, hsa-mir-6791, hsa-mir-6792, hsa-mir-6793,
hsa-mir-6794, hsa-mir-6795, hsa-mir-6796, hsa-mir-6797, hsa-mir-6798, hsa-mir-6799, hsa-mir-6800, hsa-mir-6801, hsa-mir-6802, hsa-mir-6803, hsa-mir-6804, hsa-mir-6805, hsa-mir-6806, hsa-mir-6807, hsa-mir-6808, hsa-mir-6809, hsa-mir-6810, hsa-mir-6811, hsa-mir-6812, hsa-mir-6813, hsa-mir-6814, hsa-mir-6815, hsa-mir-6816, hsa-mir-6817, hsa-mir-6818,
hsa-mir-6819, hsa-mir-6820, hsa-mir-6821, hsa-mir-6822, hsa-mir-6823, hsa-mir-6824, hsa-mir-6825, hsa-mir-6826, hsa-mir-6827, hsa-mir-6828, hsa-mir-6829, hsa-mir-6830, hsa-mir-6831, hsa-mir-6832, hsa-mir-6833, hsa-mir-6834, hsa-mir-6835, hsa-mir-6836, hsa-mir-6837, hsa-mir-6838, hsa-mir-6839, hsa-mir-6840, hsa-mir-6841, hsa-mir-6842, hsa-mir-6843,
hsa-mir-6844, hsa-mir-6845, hsa-mir-6846, hsa-mir-6847, hsa-mir-6848, hsa-mir-6849, hsa-mir-6850, hsa-mir-6851, hsa-mir-6852, hsa-mir-6853, hsa-mir-6854, hsa-mir-6855, hsa-mir-6856, hsa-mir-6857, hsa-mir-6858, hsa-mir-6859-1, hsa-mir-6859-2, hsa-mir-6859-3, hsa-mir-6859-4, hsa-mir-6860, hsa-mir-6861, hsa-mir-6862-1, hsa-mir-6862-2, hsa-mir-6863, hsa-mir-6864,
hsa-mir-6865, hsa-mir-6866, hsa-mir-6867, hsa-mir-6868, hsa-mir-6869, hsa-mir-6870, hsa-mir-6871, hsa-mir-6872, hsa-mir-6873, hsa-mir-6874, hsa-mir-6875, hsa-mir-6876, hsa-mir-6877, hsa-mir-6878, hsa-mir-6879, hsa-mir-6880, hsa-mir-6881, hsa-mir-6882, hsa-mir-6883, hsa-mir-6884, hsa-mir-6885, hsa-mir-6886, hsa-mir-6887, hsa-mir-6888, hsa-mir-6889,
hsa-mir-6890, hsa-mir-6891, hsa-mir-6892, hsa-mir-6893, hsa-mir-6894, hsa-mir-6895, hsa-mir-7106, hsa-mir-7107, hsa-mir-7108, hsa-mir-7109, hsa-mir-7110, hsa-mir-7111, hsa-mir-7112, hsa-mir-7113, hsa-mir-7114
